# GO0030878 thyroid gland development

Organism: Homo sapiens
Source: miEAA, miRWalk GO mature

microRNAs (41):
- hsa-let-7f-5p
- hsa-miR-103a-3p
- hsa-miR-10a-5p
- hsa-miR-1180-3p
- hsa-miR-124-3p
- hsa-miR-1296-5p
- hsa-miR-130a-3p
- hsa-miR-130b-3p
- hsa-miR-141-3p
- hsa-miR-151a-5p
- hsa-miR-155-5p
- hsa-miR-15b-5p
- hsa-miR-16-5p
- hsa-miR-17-3p
- hsa-miR-17-5p
- hsa-miR-183-5p
- hsa-miR-185-5p
- hsa-miR-18a-5p
- hsa-miR-193b-3p
- hsa-miR-196a-5p
- hsa-miR-19a-3p
- hsa-miR-19b-3p
- hsa-miR-200a-3p
- hsa-miR-21-5p
- hsa-miR-210-3p
- hsa-miR-26a-5p
- hsa-miR-26b-5p
- hsa-miR-324-3p
- hsa-miR-324-5p
- hsa-miR-330-3p
- hsa-miR-335-5p
- hsa-miR-340-5p
- hsa-miR-374b-5p
- hsa-miR-375-3p
- hsa-miR-484
- hsa-miR-615-3p
- hsa-miR-7-5p
- hsa-miR-744-5p
- hsa-miR-877-5p
- hsa-miR-92a-3p
- hsa-miR-99b-5p
